# Genistein + 5-AzaC + Trichostatin A(TSA)

Organism: Homo sapiens
Source: miEAA, SM2miR mature

microRNAs (1):
hsa-miR-145-5p
